Organism: Homo sapiens
Source: miEAA, miRTarBase mature

microRNAs (1):
hsa-miR-335-5p

microRNA set: BPY2B
